# WP530 Cytokines and Inflammatory Response

Organism: Homo sapiens
Source: miEAA, miRWalk Pathways mature

microRNAs (43):
hsa-let-7a-5p, hsa-let-7b-5p, hsa-let-7d-5p, hsa-let-7f-5p, hsa-let-7g-5p, hsa-let-7i-5p, hsa-miR-1-3p, hsa-miR-106a-5p, hsa-miR-124-3p, hsa-miR-130a-3p, hsa-miR-130b-3p, hsa-miR-145-5p, hsa-miR-148b-3p, hsa-miR-155-5p, hsa-miR-15a-5p, hsa-miR-15b-5p, hsa-miR-16-5p, hsa-miR-181c-5p, hsa-miR-191-5p, hsa-miR-192-5p, hsa-miR-19a-3p, hsa-miR-203a-3p, hsa-miR-204-5p, hsa-miR-21-5p, hsa-miR-211-5p,
hsa-miR-215-5p, hsa-miR-24-3p, hsa-miR-26a-5p, hsa-miR-26b-5p, hsa-miR-29b-3p, hsa-miR-30b-5p, hsa-miR-30c-5p, hsa-miR-335-5p, hsa-miR-34a-5p, hsa-miR-365a-3p, hsa-miR-379-5p, hsa-miR-409-3p, hsa-miR-454-5p, hsa-miR-484, hsa-miR-505-3p, hsa-miR-633, hsa-miR-744-5p, hsa-miR-98-5p
